Organism: Homo sapiens
Source: miEAA, GO Annotations indirect mature

microRNAs (70):
- hsa-miR-1-3p
- hsa-miR-1200
- hsa-miR-124-3p
- hsa-miR-125a-3p
- hsa-miR-1271-3p
- hsa-miR-1295a
- hsa-miR-155-5p
- hsa-miR-1914-5p
- hsa-miR-193b-3p
- hsa-miR-1976
- hsa-miR-21-5p
- hsa-miR-214-5p
- hsa-miR-23a-5p
- hsa-miR-23b-5p
- hsa-miR-24-3p
- hsa-miR-30a-5p
- hsa-miR-3116
- hsa-miR-3148
- hsa-miR-3176
- hsa-miR-335-5p
- hsa-miR-34a-5p
- hsa-miR-3663-5p
- hsa-miR-375-3p
- hsa-miR-3922-3p
- hsa-miR-3934-5p
- hsa-miR-422a
- hsa-miR-4279
- hsa-miR-4284
- hsa-miR-4324
- hsa-miR-4421
- hsa-miR-4438
- hsa-miR-4454
- hsa-miR-4477b
- hsa-miR-4485-5p
- hsa-miR-4537
- hsa-miR-4722-3p
- hsa-miR-498-5p
- hsa-miR-5089-5p
- hsa-miR-544b
- hsa-miR-550a-3-5p
- hsa-miR-550a-5p
- hsa-miR-550b-2-5p
- hsa-miR-5571-5p
- hsa-miR-5699-3p
- hsa-miR-574-5p
- hsa-miR-6131
- hsa-miR-619-5p
- hsa-miR-6504-3p
- hsa-miR-6506-5p
- hsa-miR-651-3p
- hsa-miR-6514-3p
- hsa-miR-660-3p
- hsa-miR-661
- hsa-miR-6727-3p
- hsa-miR-6729-3p
- hsa-miR-6746-3p
- hsa-miR-6747-3p
- hsa-miR-6752-3p
- hsa-miR-6791-3p
- hsa-miR-6811-3p
- hsa-miR-6829-3p
- hsa-miR-6843-3p
- hsa-miR-6848-3p
- hsa-miR-6869-5p
- hsa-miR-6889-3p
- hsa-miR-6894-3p
- hsa-miR-7151-3p
- hsa-miR-764
- hsa-miR-7856-5p
- hsa-miR-7977

microRNA set: IMP 5'-nucleotidase activity (GO:0050483)
